Organism: Homo sapiens
Source: miEAA, miRWalk GO mature

microRNAs (24):
hsa-miR-124-3p, hsa-miR-20a-5p, hsa-miR-30c-5p, hsa-miR-339-5p, hsa-miR-122-5p, hsa-miR-423-3p, hsa-miR-19a-3p, hsa-miR-148b-3p, hsa-miR-877-3p, hsa-miR-425-3p, hsa-miR-99a-5p, hsa-miR-183-5p, hsa-miR-331-3p, hsa-miR-221-3p, hsa-miR-92a-3p, hsa-miR-199a-5p, hsa-miR-199a-3p, hsa-miR-155-5p, hsa-miR-1296-5p, hsa-miR-93-5p, hsa-miR-802, hsa-miR-212-3p, hsa-miR-320b, hsa-miR-195-5p

microRNA set: GO0006122 mitochondrial electron transport ubiquinol to cytochrome c
